# abnormal susceptibility to induced morbidity/mortality

Organism: Mus musculus
Source: Mouse Genome Informatics, Mammalian Phenotype annotations of single-gene genotypes
Further genes annotated only to more specific terms: 455

anomaly in the amount of an external agent required to cause death or diseased state

Genes whose perturbation gives this phenotype (4):
- Abtb2 (ankyrin repeat and BTB domain containing 2): Abtb2<tm1Zgwg>/Abtb2<tm1Zgwg> PMID:19393728
- Marchf3 (membrane associated ring-CH-type finger 3): Marchf3<em1Hbsh>/Marchf3<em1Hbsh> PMID:30442668
- Mirc32: Mirc32<tm1.2Jtm>/Mirc32<tm1.2Jtm> PMID:24855947
- Slc48a1 (solute carrier family 48 (heme transporter), member 1): Slc48a1<em1Ih>/Slc48a1<em1Ih> PMID:31571584

Identifier: MP:0020148
Synonyms: abnormal resistance to induced morbidity/mortality; abnormal sensitivity to induced morbidity/mortality; abnormal survival following induced morbidity/mortality
Parent terms: is a abnormal induced morbidity/mortality
Child terms with annotated genes: increased susceptibility to induced morbidity/mortality (338); decreased susceptibility to induced morbidity/mortality (103); abnormal mortality induced by ionizing radiation (55)
